# sagittal suture morphogenesis (GO:0060367)

Organism: Mus musculus
Source: miEAA, GO Annotations indirect mature

microRNAs (3):
- mmu-miR-3963
- mmu-miR-687
- mmu-miR-1264-3p
